response to misfolded protein
Danio rerio, ZFIN single-gene phenotypes, by affected structure or process

Any process that results in a change in state or activity of a cell or an organism (in terms of movement, secretion, enzyme production, gene expression, etc.) as a result of a misfolded protein stimulus.

Identifier: GO:0051788
Parent terms: is a response to topologically incorrect protein
Aspect: biological process

Genes whose perturbation gives this phenotype (1):
- smyd1b (SET and MYND domain containing 1b): (increased occurrence) smyd1b<zf340/zf340> ZDB-PUB-180115-1
